FYV5 (Fyv5p)
Saccharomyces cerevisiae, TFLink, small- and large-scale evidence

Targets (4):
- ATG14 (Atg14p)
- ATG32 (mitophagy protein ATG32)
- ATG8 (ubiquitin-like protein ATG8)
- ATG9 (autophagy protein ATG9)
